# Ventilator dependence with inability to wean

Organism: Homo sapiens
Source: Human Phenotype Ontology gene annotations

Genes with this phenotype in their diseases (7):
- ALAD (aminolevulinate dehydratase): Porphyria due to ALA dehydratase deficiency (ORPHA:100924, occasional)
- DST (dystonin): lethal congenital contracture syndrome 12 (OMIM:621511, 1/1)
- FDXR (ferredoxin reductase): multiple mitochondrial dysfunctions syndrome 9B (OMIM:620887, 1/1)
- IGHMBP2 (immunoglobulin mu DNA binding protein 2): autosomal recessive distal spinal muscular atrophy 1 (OMIM:604320)
- MT-TE (mitochondrially encoded tRNA glutamic acid): Mitochondrial myopathy with reversible cytochrome C oxidase deficiency (ORPHA:254864, occasional)
- TRMU (tRNA mitochondrial 2-thiouridylase): Mitochondrial myopathy with reversible cytochrome C oxidase deficiency (ORPHA:254864, occasional)
- UNC13A (unc-13 homolog A): neurodevelopmental disorder with hypotonia, epilepsy, and absent speech (OMIM:621455, 1/1)

Identifier: HP:0005946
Parent terms: is a Respiratory failure requiring assisted ventilation
